microRNA set: AEBP2
Species: Homo sapiens
Database: miEAA, miRTarBase mature

microRNAs (11):
- hsa-let-7e-5p
- hsa-miR-101-3p
- hsa-miR-103a-3p
- hsa-miR-328-3p
- hsa-miR-3686
- hsa-miR-375-3p
- hsa-miR-4775
- hsa-miR-4778-5p
- hsa-miR-484
- hsa-miR-5580-3p
- hsa-miR-590-3p
